Organism: Homo sapiens
Source: Rat Genome Database disease ontology annotations
Evidence codes: EXP inferred from experiment

Genes annotated directly (1):
- RAPGEF3 (Rap guanine nucleotide exchange factor 3): EXP from CTD PMID:24218580

Further genes annotated to more specific terms (4):
CFB, C3, CXCL9, CXCL10

Disease: Rickettsia Infections
Infections by the genus RICKETTSIA.
Identifier: DOID:9007347
Synonyms: Rickettsia Infection
Parent terms: is a Rickettsiaceae Infections
Child terms with annotated genes: spotted fever (4)
